# negative regulation of protein modification process (GO:0031400)

Organism: Caenorhabditis elegans
Source: WormEnrichr library GO Biological Process 2018
Set type: genes annotated to a Gene Ontology biological process

Genes (13):
- vit-6 (Vitellogenin-6)
- prmt-1 (Protein arginine N-methyltransferase 1)
- isp-1 (Cytochrome b-c1 complex subunit Rieske, mitochondrial)
- C07H6.2 (E3 ubiquitin-protein ligase PPP1R11)
- clk-1 (NADPH-dependent 3-demethoxyubiquinone 3-hydroxylase, mitochondrial)
- ZK945.8 (PPP1R11/YPI1 family protein)
- pie-1 (Pharynx and intestine in excess protein 1)
- zmp-2 (Matrix metalloproteinase-B)
- vhp-1 (Tyrosine-protein phosphatase vhp-1;protein-tyrosine-phosphatase)
- sut-6 (FHA domain-containing protein)
- ensa-1 (mRNA stability protein)
- gsp-1 (Serine/threonine-protein phosphatase PP1-alpha)
- oga-1 (protein O-GlcNAcase)
